Organism: Homo sapiens
Source: Probes & Drugs

Targets (17):
- CYP2C19 (cytochrome P450 family 2 subfamily C member 19): biochemical pActivity 4.5
- F2R (coagulation factor II thrombin receptor): antagonist; biochemical pActivity 7.15
- TSHR (thyroid stimulating hormone receptor): biochemical pActivity 5.0
- KDM4E (lysine demethylase 4E): biochemical pActivity 4.5
- RORC (RAR related orphan receptor C): biochemical pActivity 4.65
- FFP: biochemical pActivity 5.09
- HPGD (15-hydroxyprostaglandin dehydrogenase): biochemical pActivity 4.45
- MAPT (microtubule associated protein tau): biochemical pActivity 4.7
- CYP3A4 (cytochrome P450 family 3 subfamily A member 4): biochemical pActivity 5.2
- LEF: biochemical pActivity 4.6
- KMT2A (lysine methyltransferase 2A): biochemical pActivity 4.4
- CYP2D6 (cytochrome P450 family 2 subfamily D member 6 (gene/pseudogene)): biochemical pActivity 6.0
- MEN1 (menin 1): biochemical pActivity 4.4
- TP53 (tumor protein p53): biochemical pActivity 4.5
- ALOX15 (arachidonate 15-lipoxygenase): biochemical pActivity 5.1
- HSD17B10 (hydroxysteroid 17-beta dehydrogenase 10): biochemical pActivity 4.4
- CYP1A2 (cytochrome P450 family 1 subfamily A member 2): biochemical pActivity 5.8

Compound: SCH-79797
